Organism: Homo sapiens
Source: Harmonizome dataset Allen Brain Atlas Prenatal Human Brain Tissue Gene Expression Profiles
Set type: tissue
Association: gene-tissue associations by differential expression of gene across tissues
Measurement: gene expression by microarray

High expression (379):
RBMY1A3P, GPD1L, TRIM61, TLE4, SPHK1, OR52B4, LOC100128108, CYP2E1, PAPPA2, CDC40, ETV5, SOX18, FAM222B, TP53I11, SYT6, NXPH3, FBXW7, SMCO4, GARNL3, HPS4, IL37, CDH11, HTR2B, CTTNBP2, COMMD2,
MUCL1, H3Y1, RAB3IL1, SYCP3, PLCL2, EPB41L4A, CCDC144NL, ATP2C2, DNAJB7, SPANXN5, SPRY4, AZU1, FAM184A, LOC100132261, EFCAB13, ZNF197, LRRC37B, GRIK3, STT3B, ZNF555, VSTM2B, GLCE, KCNN2, SATB1, ARL14,
KRT34, FTO, CABP7, TTC9B, KCNA1, AGAP1, NDP, HCG9, SIK1, SPRED3, CXCL17, LOC728637, CIDEA, TRGV5, DELEC1, GRK3, MYL4, CLDN14, TEX10, ALOX12P2, PLAU, SOWAHB, PPM1L, EFNA5, LRRTM2,
PCSK7, PAQR3, CABP2, LMX1A, UBALD2, TMEM178A, MFAP3, OR2M3, FBXL17, PDZD2, WNT1, STAC2, PLA2G2A, TNIK, ARL17A, CSF2RB, NUMB, OCA2, HTR1A, CD300LD-AS1, SORCS1, DPP4, OR10H4, RNF112, KCTD12,
GPR37, KLRG1, PRR15, NUAK1, ZNF252P-AS1, HACD2, OCIAD1, TBR1, TEX2, COL25A1, KCNK1, ZNF721, COL16A1, WHR1, APOL5, SCD5, DAZL, WNT7B, PCSK5, ITGB3, SIRT4, SPRED2, LOC100288315, B3GNT2, HS3ST4,
ADORA1, CPLX3, TCL6, CYP26B1, TNS4, APAF1, SPOP, PKD1, MTMR6, NPAS2, ZC3HAV1L, CHPT1, TLX1NB, ADGRE2, MARK1, ZXDB, LIN54, RAP2A, C16orf90, ABCA11P, SLIT1, ZNF236, CYP26A1, USP6NL, MAP3K13,
FAT2, P2RX7, KRT23, PPARD, MS4A12, VNN2, CBS, NLGN1, RFLNB, DUSP5, ASPHD2, TANK, EGFEM1P, MON2, PRICKLE2, CLEC4D, APC, C9orf163, DNASE1, NCKAP5, SUN2, NRBF2, FAM24B, UAP1, C9orf85,
IRF2BP2, FAM153B, LMO7, PRSS53, WASF1, EPHB1, SACK1B, IFNL2, CRYM, FCMR, GALNT13, H2AJ, ARHGAP44, IL5, ADTRP, SLC5A8, PYHIN1, LOC100129321, HCRTR1, MNX1-AS1, CHRNB1, SS18L1, KIFC2, FA2H, FRK,
PHF7, EPC1, RPRML, RBPJP6, DNM1, VLDLR-AS1, OSBPL3, NAA11, TRPM3, ST18, TMPRSS13, POU5F1, ABHD6, VAV2, MGLL, KLHL5, RRM2B, PWWP2A, AXIN2, SYCN, PNLIP, OR52N5, FAR1, TSPAN1, CMTM8,
SLITRK1, FKTN, MARCHF3, DAP, ARHGEF28, SEMA3C, TMC3, TTLL7, GAGE6, NIN, SPATA25, ZNF385D, TDRD9, OSBPL10, MICAL2, ANKRD31, SYNJ2BP, IGSF21, GRID2, RNF6, AKR7A2P1, PDE1A, MRPL40, TM6SF1, CSRNP1,
LINC00474, SMARCA2, SRP14P1, PAXBP1, ZNF250, DKFZP586I1420, ATP5MC2, RAPH1, GPR22, DOK6, FAM181B, RAB28, SH2D4A, SPATA16, LCLAT1, NACA, HDGFL1, ALG12, RYR3, ANO4, ARG1, ABHD17B, ZKSCAN2, ATG4C, ZNF534,
LMO3, IQCF3, TMOD3, SRPK1, FN3K, SLC30A4, MMP16, GALNT9, LRRC4, ARHGAP39, AFM, WDR17, HAS3, TMEM74, KIT, IDO2, ZFP69B, ZFPM2, ADAMTS14, MSRA, ULK3, TSKU, ZNF26, SPDYE2B, ITSN2,
SLC35F3, CIRSR, FAM76A, ZNF385B, CARMIL3, STAMBPL1, IL4I1, CBLL2, ETV4, FDXACB1, SPACA1, LLGL2, PHF12, SCTR, OPCML, LRIT1, PCK1, ADCY2, SH3GL2, ARMC5, DSCAML1, KLHL33, CNTNAP3P2, C18orf15, WFDC21P,
CCN2, BRPF3, HCRTR2, AHCTF1, GNG8, ZNF419, RCAN1, DBF4B, CA7, PALS2, ADAMTS7P3, EID3, CADM4, MED13L, RGS9, LGALS9B, PCDHB10, ANKRD33B, ELFN2, ENOPH1, SPRR2D, ZNF732, CNTNAP3, GNPTAB, PELI1,
LOC100129291, CLLU1, FIBCD1, TBC1D29P, SPACA7, PPP2R2B, LYRM7, NFYA, ALS2, SEMA7A, OR10K2, RAB25, PCNX4, IL18RAP, NR6A1, STX12, FAM3B, EME2, KCNJ4, KCNMB4, TSHZ3, TMEM43, C9orf152, LOC441455, RGS7,
CARTPT, NIBAN3, KAZN, SERPINI1

Low expression (213):
SPMIP4, TRAF5, TMEM47, NABP2, BHLHE40, SMYD2, CIAO1, LRRC8C, STS, GPBP1L1, PRR32, STK39, APOO, STIMATE, CENPO, VEGFB, TSKS, FLVCR1-DT, UNC45A, POFUT4, WBP1, MAPK4, LEPROT, MRGPRG-AS1, LRRN3,
PIAS3, DNAI4, DXO, NPTXR, STN1, ILK, OAZ3, JAK1, TPD52L1, PRDX5, SPTLC2, THNSL2, CFAP144P1, MAPK10, HHAT, LRRC28, EGFLAM, NUDT22, DNAJC21, TBC1D20, EDEM2, GLB1L, CCDC187, HFM1, SPACA6,
TMEM267, DPH3, PGK1, GALNT7, SOD3, EMC10, HSD3B7, DNPEP, LOC729973, ADAMTS5, FBXL9P, DNAJC4, DARS1, STEAP3, LCAT, RCL1, TPGS2, DNAH14, LOC124685, ACHE, SPRING1, NDUFA9, MTFR1, KLHL4, ARHGAP10,
HEATR5A, UEVLD, SLC10A4, EPS8L1, TOR1AIP2, RORA, IVD, CARD9, IL17B, LOC730101, PHYH, S100A4, NFX1, IL11RA, DOK1, DHTKD1, SERF2, ITGB4, SLC22A16, AMIGO2, SPA17, ALAD, ACTN1, TC2N, TARS1,
FLRT3, STAT4, CDC42EP4, SND1, EXPH5, FAM20A, TYW3, PHF11, KITLG, MRPL23, TBC1D9, ARVCF, EPDR1, PNPO, MAPK3, AIFM2, LRRC69, MID1IP1, ATP10D, RGS16, LRAT, FAM3A, CXXC4, WWC2-AS2, ICMT,
BOLA2, LRATD1, WDR49, DGKB, DDB1, SH3RF1, PFN2, ANXA2, CRIM1, IGSF11, GHDC, SUOX, SLC25A21-AS1, SYNM, GULP1, ANKRD13C-DT, TRAF3IP3, LDLR, EVA1C, CELSR1, CHKB, PKP3, DHX32, ESRRB, CRCP,
OTULIN, ANXA2P3, PHLPP1, LOC100128775, LINC00997, UBE2J1, RNASEL, ACTG2, TEX9, PCCA, MVP, ANKRD16, LOC648987, FKBP9, KCTD9P6, CITED1, MRPS31, CCNY, GOLGB1, GPRASP2, SACK1F, CLPB, SETD9, KCNE2, AP1S2,
PMS2, PRELID2, LOC388955, ASIP, LACTB2, OR13A1, EEIG1, MCRS1, GCNT2, PROX1, FZD1, MRPL2, NUDT15, RIMKLA, PLCB3, EEPD1, C9orf50, ERLIN2, MMAB, CPSF4, DCTD, SCLY, MYRIP, SREK1, ZNF441,
CDK14, TEP1, FADS6, LDLRAD3, TSPO2, SCRN3, MRPL27, CARD19, YME1L1, ALOXE3, TKTL2, MIA, NADK2

Gene list: SP in caudal cingulate cortex
